psmd3
Homo sapiens, Harmonizome dataset GeneRIF Biological Term Annotations

proteasome (prosome, macropain) 26S subunit, non-ATPase, 3. The 26S proteasome is a multicatalytic proteinase complex with a highly ordered structure composed of 2 complexes, a 20S core and a 19S regulator. The 20S core is composed of 4 rings of 28 non-identical subunits; 2 rings are composed of 7 alpha subunits and 2 rings are composed of 7 beta subunits. The 19S regulator is composed of a base, which contains 6 ATPase subunits and 2 non-ATPase subunits, and a lid, which contains up to 10 non-ATPase subunits. Proteasomes are distributed throughout eukaryotic cells at a high concentration and cleave peptides in an ATP/ubiquitin-dependent process in a non-lysosomal pathway. This gene encodes a member of the proteasome subunit S3 family that functions as one of the non-ATPase subunits of the 19S regulator lid. Single nucleotide polymorphisms in this gene are associated with neutrophil count. [provided by RefSeq, Jul 2012] (NCBI Entrez Gene Database, 5709)

Set type: biological term
Association: gene-biological term associations from literature-supported statements describing functions of genes
Measurement: association by literature curation

Genes (5):
CSF3 GSDMA HNF1A MED24 PSMD3
